Transcription factor: GSC (goosecoid homeobox)
Species: Homo sapiens
Database: ChEA3 tissue library, colon
Content: genes co-expressed with the factor in samples of this tissue

Co-expressed genes (300):
RP11-411B10.5, GUCY2EP, RP11-265B8.5, HMGN1P30, DYNLRB2, RP11-255E6.5, NCAPGP1, CTC-325H20.7, RP11-778J16.2, ESX1, RP11-690I21.1, HNRNPCL4, AP000619.5, CDKN2A, RP13-977J11.5, DGKZP1, ST13P11, AC027612.4, RPS8P3, IPO8P1, RP13-582O9.6, RP13-279N23.2, CYP3A7, KRT18P8, RP11-529F4.1,
EIF4BP3, FDPSP2, MAPK6P2, RP11-498M14.1, ARL14EP, FNDC11, AC002310.13, NMUR2, SPRR1A, SLC16A4, PITX3, RP11-1109M24.14, ARLN, IL12A, DNAJB9, CLCN1, HM190170.1, RP11-12A20.6, HCG4P3, IRS4, SEC61G, NACA2, RP11-114H7.2, PLAAT1, RP11-54D18.4,
IFNL1, HERC2P10, CYP2T1P, GLIS1, PSMC1P10, SLC28A3, CT476828.21, CT476828.5, HNRNPA1P21, HNRNPA1P58, SMCO1, ZNF222, RPP40, XRCC6P1, RASA4DP, DMRT1, SNX5P1, HNRNPA1P2, LRRN4, CDK8, SLC2A1, LCN2, TANK, FOXB1, CALB2,
MRPS10, CCDC198, GPR152, DNAJC12, RP11-36C20.1, XRCC6P2, GTPBP8, AC010150.1, S100A11, PSMA4, POMP, HSP90AA2P, HNRNPA3P2, KRT18P24, STN1, OSTC, DNAAF8, CARS1, C19orf33, INSIG2, SAXO5, OBSCN-AS1, PDCD10, COL16A1, LDHAP5,
TMBIM1, ACTG1P21, DERL2, TXN, SYNGR4, CFAP300, RHEBL1, PGM3, IRX2-DT, ALX1, CLCF1, KLK10, RP11-65B7.2, DRC10, KLK12, HIKESHI, ASPHD1, HACL1, RTEL1-TNFRSF6B, RP11-494M8.1, KAAG1, USP17L7, ENOX2, TMPOP2, PTGER1,
GNA15, NMI, RPS4XP17, ERGIC2, SNAP91, RP11-216L13.17, COPS7A, FOXG1, TM4SF1, INHBE, PTHLH, AC008155.1, ZNF572, UBE2V2, ATP5MF-PTCD1, PFDN4, BRK1P2, LA16C-2F2.5, DNM1P30, RSPH4A, GAR1, IGHVII-51-2, RP11-183E24.1, RP11-284H12.1, ARL2BPP5,
RP11-395B20.2, RP11-107E21.1, ANXA4, MYCLP2, RP11-642E20.5, AC006445.1, HSPA9, CITED1, RP11-208C17.4, SLC7A5P2, FNDC3B, XRCC6P5, SPCS2, RP11-315D16.2, FAM90A18, FAM90A19, GPR158, RAB7A, HSPA8P17, RP11-2A1.1, CTTN, RPS26, CTC-394G3.2, LRIF1, RP11-528A4.3,
CTD-2410N18.5, COXFA4L2, RP3-437C15.1, PDCD5, RP11-545G3.2, RNF183, RP6-29D12.3, HTATIP2, CEBPB, RP11-475E11.9, PTRH2, UBALD1, DYNLRB1, IGHV3-57, CETN2, RIT1, RP11-108O10.8, RPS4XP14, SPAG8, RP11-864I4.1, B9D2, RP11-432M8.12, TRIM60P15, GOLGA6L17P, CEBPG,
TPPP3, RP11-34P1.1, HNRNPA1P55, GFRA4, PFDN2, CTB-55P19.1, OR7A1P, KRT80, PDE10A, RSPH1, VPS29, IGSF22, CEP15, SRPRB, TSG101, ACTN4, CCDC82, TRIM16, ANXA3, TMEM258, RP11-456J20.2, GRAMD4P6, RP11-485B17.12, RP11-321E2.11, ZNF852,
DEFB110, RP11-413N13.1, IGFBP6, CTD-2335L22.6, JSRP1, RIBC1, GJB7, TCP11L2, BET1, KLHDC7A, SNX8, TEX30, FAM174C, SAMD12, PAIP1, ISG15, ADRM1, MTND5P41, RP11-145E5.5, SAMD10, NKPD1, RP11-797H7.6, MPV17, PSMD10, MAGOHB,
RP11-335E8.1, OR51E1, SRIP1, NUP62, GPR19, CHRNA6, AC018696.4, CH17-333M13.2, SCP2D1, RP11-536C10.14, AC073464.6, MRPL35P1, TMEM18, RP11-10A7.1, GLRX2, CTC-487M23.8, RPL12P3, ACTN2, AC010975.2, CTC-559E9.6, PSMA6, AP001342.1, RP11-474G23.1, RPF2P2, RP11-762J3.1,
STRA6, CHCHD3, MRPL36, HSFY5P, BHLHE41, MLF1, AKIP1, RP11-262H14.5, DNAJC24, ZDHHC22, LIPE, SERPINA4, SFT2D1, ATP6V1E1, GPR137, ODCP, MTFR1, ZNG1F, ZNRD2, AC011225.1, MSANTD4, PBDC1, IFT43, LOXL4, RP3-522P13.1
